Organism: Rattus norvegicus
Source: Rat Genome Database disease ontology annotations
Evidence codes: ISO sequence orthology

Genes annotated directly (1):
- Smarca4 (SWI/SNF related BAF chromatin remodeling complex subunit ATPase 4): ISO from OMIM; ISO from ClinVar PMID:17576681

Disease: Coffin-Siris syndrome 4
A Coffin-Siris syndrome that has material basis in an autosomal dominant mutation of the SMARCA4 gene on chromosome 19p13.2.
Identifier: DOID:0070046
Synonyms: autosomal dominant mental retardation 16; CSS4; INTELLECTUAL DISABILITY, AUTOSOMAL DOMINANT 16; MRD16
Parent terms: is a Coffin-Siris syndrome
